Organism: Homo sapiens
Source: miEAA, miRTarBase mature

microRNAs (1):
hsa-miR-26b-5p

microRNA set: INHA
